Relations of Homo sapiens OR2L13 in curated interaction databases, through Pathway Commons

OR2L13 interacts with ALB (BioGRID) [PMID 33961781]; CDSN (BioGRID) [PMID 33961781]; GPX7 (BioGRID) [PMID 33961781]; PPP2R5C (BioGRID) [PMID 33961781]; SERPINA1 (BioGRID) [PMID 33961781]; ZP3 (BioGRID) [PMID 19945174].